Compound: RACEMORPHAN
Species: Homo sapiens
Database: Probes & Drugs

Targets (4):
- OPRD1 (opioid receptor delta 1): biochemical pActivity 8.07
- OPRK1 (opioid receptor kappa 1): biochemical pActivity 8.5
- OPRM1 (opioid receptor mu 1): biochemical pActivity 9.52
- SIGMAR1 (sigma receptor chaperone 1): biochemical pActivity 6.59
